Organism: Homo sapiens
Source: ChEA3 tissue library, innate immunity
Content: genes co-expressed with the factor in samples of this tissue

Co-expressed genes (300):
FAM171A1, NUDT11, SNAP91, IRX2, NPAS3, FEZ1, TUBB2B, TCAF1, RGMB, HTATSF1, HSDL1, NSG2, NDRG4, HMGN1, KIAA0408, NREP, POU3F3, EN1, NTM, SCHIP1, TMEM35A, VANGL2, CRMP1, ZIC1, NOVA1,
STMN2, ELAVL4, LMTK3, GPM6B, REEP1, ZIC2, RFX4, MAP9, CDK5R1, PHF21B, MAGEF1, NAPB, SOX11, GNG2, KIF21A, RCOR2, CDH2, POU4F1, MAGED4B, SCD5, SULT4A1, EBF3, RUNX1T1, PTPRD, PPFIA2,
CTNNA2, PFN2, RCN2, PAX3, CPE, SOX1, MORN4, DCLK2, SOBP, RALYL, CD24, PJA1, PTN, DIRAS1, CCDC184, FGF11, NHLH2, DDAH1, NAP1L3, GPM6A, ADCYAP1, CTNND2, LSM14A, NCAN, SEMA6A,
ZNF536, GNAO1, GRIA2, CASK, CACHD1, APLP1, SIX2, PDZRN3, NOL4, ENO2, MAPK10, KIF26B, RBFOX2, RBFOX1, NFIB, SYT4, NYAP1, GRIA4, LDB2, NADK2, PKIA, TCEAL2, SLC35F1, LRRN1, TUB,
RP11-382A20.3, DPYSL3, MAP6, PDZD4, GYG2, BEX1, NRXN1, STMN4, NLGN3, DNER, GRIK5, MRFAP1L1, B3GALNT1, MAGI1, KLC1, CASTOR3P, NCAM2, NAP1L2, DLG3, ARHGAP21, INA, SERTAD4, PSD2, CHL1, HABP4,
SLAIN1, PAK3, PRR36, EBF2, TMEM14A, KCNQ2, DLG2, ELAVL2, NXPH4, FIBIN, TRAM1L1, NFIA, SORBS1, FNBP1L, GRIA1, KIF3A, TCEAL4, NMNAT2, ABI2, POU3F2, TMEM132C, SLC17A6, DZIP1, MTURN, SHC3,
CLIP3, CHD5, B4GAT1, KIAA1549L, SNAP25, FHL1, TUBB4A, NDN, LRRC7, FABP7, GDPD2, ATP1A3, NLGN4X, IRX1, RAB6B, CASD1, SV2A, CBY1, MEX3A, BASP1, ADGRB3, ARHGEF25, DPP10, MCF2L, CBLN1,
NEUROD6, SMARCA1, ARFGEF3, ZNF711, DPYSL4, BEX3, PPP1R3C, USP22, EFNB3, CXADR, TSPAN5, PCP4L1, MN1, TUSC3, ATAD1, GOLGA2P10, GRIA3, PAM, ROBO2, SOX9, PPP2R2B, AUTS2, NR2F2, GPR161, B4GALNT4,
DIRAS3, IGDCC4, NEO1, PGAP4, DPYSL5, RP11-114H7.1, JPH4, ID4, OLFM1, MYT1L, TMEM178B, MARK1, FSTL5, KIF5C, IL17RD, STOX2, NAP1L1, KIF5A, PAFAH1B1, KLHDC8A, WNT3, DCX, MSL1, NUDT10, GPRASP1,
ARK2C, CBX1, PHYHIPL, SYT13, DCLK1, ZIC4, CACNA1C, ATCAY, RAB3A, RNF182, CALB2, RGS8, POU3F4, ST8SIA1, AGAP1, SGCB, MAST1, CACNG4, MDGA1, MLLT11, NGRN, CFDP1, FRRS1L, SCN3B, TFAP2B,
GPRASP2, TMEM196, TRIM9, SYT11, CRISPLD1, NUDT3, STMN3, CADPS, EPB41L4B, MYH10, NRG3, NRXN2, DAB1, PARD3, TRIB2, DBN1, PNMA8A, DACH1, ST8SIA2, ATRX, NOVA2, TMSB15A, SLC25A4, WNK3, TTC3,
CACNA2D1, YWHAE, SALL2, ADCY5, RP3-403A15.5, KIAA1549, HEY1, ST6GAL2, NALF1, RP11-618P17.4, MAGED4, BRSK2, NDFIP1, DAB2IP, RSF1, WNT7A, RAB3C, ANK2, PIP4K2B, BNIP3, OGA, ARMCX3, GRIN2B, EPHA7, DYNC1LI2

Transcription factor: PURG (purine rich element binding protein G)
